MLPH (Homo sapiens): relations recorded in curated interaction databases

MLPH interacts with ACTA1 (IntAct/BioGRID) [PMID 15059972, 17045265]; ADD3 (BioGRID) [PMID 33961781]; BLOC1S6 (IntAct/BioGRID) [PMID 32296183]; BMI1 (IntAct) [PMID 34316702]; BTRC (IntAct/BioGRID) [PMID 28514442, 33961781]; C1orf216 (IntAct/BioGRID) [PMID 32296183]; CUL2 (IntAct/BioGRID) [PMID 21145461]; ESR2 (BioGRID) [PMID 29509190]; FOXA1 (BioGRID) [PMID 30572598]; GOPC (BioGRID) [PMID 33961781]; HNRNPL (BioGRID) [PMID 28611215]; MTDH (BioGRID) [PMID 22199357]; MYO5A (IntAct/BioGRID/HPRD) [PMID 11856727, 12062444, 12531900, 14730011, 15059972, 17045265]; RAB10 (BioGRID) [PMID 11773082]; RAB27A (IntAct/DIP/BioGRID/HPRD) [PMID 11773082, 11980908, 12062444, 12446441, 12531900, 12897212 and 4 more]; RAB27B (IntAct/BioGRID/HPRD) [PMID 11856727, 11980908, 32296183, 33961781]; RECK (BioGRID) [PMID 32296183]; SNAP91 (BioGRID) [PMID 33961781]; SYTL2 (IntAct) [PMID 18940603].